Gloydius blomhoffii blomhoffii: curated Gene Ontology annotations
Source: UniProt-GOA
Evidence codes: EXP inferred from experiment

5'-nucleotidase activity (molecular function, GO:0008253)
- P0DJJ5 (Snake venom 5'-nucleotidase): enables, EXP PMID:18384831

membrane (cellular component, GO:0016020)
- P0DJJ5: located in, EXP PMID:18384831
